Seizures, Sensory
Homo sapiens, DisGeNET, all sources

UMLS: C0751496
Class: Sign or Symptom

Score 0.3 or more (101):
- ABAT (4-aminobutyrate aminotransferase)
- ACAT1 (acetyl-CoA acetyltransferase 1)
- ACHE (acetylcholinesterase (Yt blood group))
- ADCYAP1 (adenylate cyclase activating polypeptide 1)
- ADORA2A (adenosine A2a receptor)
- ADRA1B (adrenoceptor alpha 1B)
- AGT (angiotensinogen)
- ALAD (aminolevulinate dehydratase)
- ALPL (alkaline phosphatase, biomineralization associated)
- APEX1 (apurinic/apyrimidinic endodeoxyribonuclease 1)
- APOE (apolipoprotein E)
- ATP7A (ATPase copper transporting alpha)
- BCHE (butyrylcholinesterase)
- BDNF (brain derived neurotrophic factor)
- CAT (catalase)
- CCK (cholecystokinin)
- CHAT (choline O-acetyltransferase)
- CHRM1 (cholinergic receptor muscarinic 1)
- CHRNA3 (cholinergic receptor nicotinic alpha 3 subunit)
- CHRNA4 (cholinergic receptor nicotinic alpha 4 subunit)
- CHRNA5 (cholinergic receptor nicotinic alpha 5 subunit)
- CHRNA7 (cholinergic receptor nicotinic alpha 7 subunit)
- CHRNB4 (cholinergic receptor nicotinic beta 4 subunit)
- CLU (clusterin)
- ABCC2 (ATP binding cassette subfamily C member 2)
- CNR1 (cannabinoid receptor 1)
- CRH (corticotropin releasing hormone)
- CYP11A1 (cytochrome P450 family 11 subfamily A member 1)
- DRD1 (dopamine receptor D1)
- DRD2 (dopamine receptor D2)
- DRD3 (dopamine receptor D3)
- FAAH (fatty acid amide hydrolase)
- FGF2 (fibroblast growth factor 2)
- FOXG1 (forkhead box G1)
- FOS (Fos proto-oncogene, AP-1 transcription factor subunit)
- GABRA5 (gamma-aminobutyric acid type A receptor subunit alpha5)
- GAD2 (glutamate decarboxylase 2)
- GAMT (guanidinoacetate N-methyltransferase)
- GNB3 (G protein subunit beta 3)
- GRIK1 (glutamate ionotropic receptor kainate type subunit 1)
- HTR1A (5-hydroxytryptamine receptor 1A)
- HTR1B (5-hydroxytryptamine receptor 1B)
- IDH2 (isocitrate dehydrogenase (NADP(+)) 2)
- IFNB1 (interferon beta 1)
- IL1B (interleukin 1 beta)
- IL6 (interleukin 6)
- IMPA1 (inositol monophosphatase 1)
- INS (insulin)
- KCNA2 (potassium voltage-gated channel subfamily A member 2)
- KCNJ11 (potassium inwardly rectifying channel subfamily J member 11)
- KCNQ2 (potassium voltage-gated channel subfamily Q member 2)
- LEP (leptin)
- LETM1 (leucine zipper and EF-hand containing transmembrane protein 1)
- MECP2 (methyl-CpG binding protein 2)
- MT3 (metallothionein 3)
- NGF (nerve growth factor)
- NGFR (nerve growth factor receptor)
- NOS1 (nitric oxide synthase 1)
- NOS2 (nitric oxide synthase 2)
- NPY (neuropeptide Y)
- OPRK1 (opioid receptor kappa 1)
- OPRM1 (opioid receptor mu 1)
- OXT (oxytocin/neurophysin I prepropeptide)
- PAM (peptidylglycine alpha-amidating monooxygenase)
- PDYN (prodynorphin)
- POLG (DNA polymerase gamma, catalytic subunit)
- POMC (proopiomelanocortin)
- PRKCD (protein kinase C delta)
- PTGS2 (prostaglandin-endoperoxide synthase 2)
- PVALB (parvalbumin)
- REST (RE1 silencing transcription factor)
- SLC1A1 (solute carrier family 1 member 1)
- SLC2A1 (solute carrier family 2 member 1)
- SLC6A1 (solute carrier family 6 member 1)
- SLC6A2 (solute carrier family 6 member 2)
- SLC8A1 (solute carrier family 8 member A1)
- SLC8A3 (solute carrier family 8 member A3)
- SOD2 (superoxide dismutase 2)
- SST (somatostatin)
- SSTR2 (somatostatin receptor 2)
- CDKL5 (cyclin dependent kinase like 5)
- SYN2 (synapsin II)
- TBCD (tubulin folding cofactor D)
- TCF4 (transcription factor 4)
- TRH (thyrotropin releasing hormone)
- TSC1 (TSC complex subunit 1)
- TSC2 (TSC complex subunit 2)
- SLC30A1 (solute carrier family 30 member 1)
- MPDZ (multiple PDZ domain crumbs cell polarity complex component)
- NRP2 (neuropilin 2)
- SIGMAR1 (sigma receptor chaperone 1)
- PNKP (polynucleotide kinase 3'-phosphatase)
- GHRL (ghrelin and obestatin prepropeptide)
- RBFOX1 (RNA binding fox-1 homolog 1)
- CNNM2 (cyclin and CBS domain divalent metal cation transport mediator 2)
- PLPPR1 (phospholipid phosphatase related 1)
- SLC17A7 (solute carrier family 17 member 7)
- SLC12A5 (solute carrier family 12 member 5)
- MIB1 (MIB E3 ubiquitin protein ligase 1)
- PIGM (phosphatidylinositol glycan anchor biosynthesis class M)
- HCN1 (hyperpolarization activated cyclic nucleotide gated potassium channel 1)

Score 0.1 to 0.3 (1):
ABCB1
